Organism: Homo sapiens
Source: Enrichr library BioPlex 2017
Set type: proteins that physically interact with the named protein or belong to its complex
Resource: http://bioplex.hms.harvard.edu/

Genes (18):
- SYDE1 (synapse defective Rho GTPase activating protein 1)
- POLR2M (RNA polymerase II subunit M)
- MED21 (mediator complex subunit 21)
- ZFC3H1 (zinc finger C3H1-type containing)
- LMO2 (LIM domain only 2)
- PIH1D1 (PIH1 domain containing 1)
- RPRD1B (regulation of nuclear pre-mRNA domain containing 1B)
- UXT (ubiquitously expressed prefoldin like chaperone)
- ASB6 (ankyrin repeat and SOCS box containing 6)
- POLR2D (RNA polymerase II subunit D)
- GPN3 (GPN-loop GTPase 3)
- DXO (decapping exoribonuclease)
- MED1 (mediator complex subunit 1)
- PPP1CC (protein phosphatase 1 catalytic subunit gamma)
- CPNE2 (copine 2)
- MED18 (mediator complex subunit 18)
- POLR2G (RNA polymerase II subunit G)
- POLR2E (RNA polymerase II, I and III subunit E)

Gene list: RPAP2
